Organism: Homo sapiens
Source: Harmonizome dataset GO Biological Process Annotations 2023
Set type: biological process
Association: gene-biological process associations from curated gene annotations
Measurement: association by literature curation

Genes (11):
BMP4 BMP7 FGF1 FGF10 FGF8 GATA3 OSR2 OXSR1 PAX2 PAX8 ZBTB16

Gene set: mesonephros development
The process whose specific outcome is the progression of the mesonephros over time, from its formation to the mature structure. In mammals, the mesonephros is the second of the three embryonic kidneys to be established and exists only transiently. In lower vertebrates such as fish and amphibia, the mesonephros will form the mature kidney. (Gene Ontology, GO_0001823)
Link: http://amigo.geneontology.org/amigo/term/GO_0001823
